Set: PMC10319804-41467 2023 38747 MOESM7 ESM.xlsx-Genes Up-Gene Name
Species: Homo sapiens
Database: Enrichr library Rummagene signatures
Study: PMC10319804
Set type: gene sets mined from supplementary tables of open-access papers
Resource: https://rummagene.com/

Labelled up (998):
ABAT, ABCA12, ABCC1, ABCC2, ABCC5, ABI1, ACAD10, ACBD5, ACBD6, ACP6, ACRBP, ACSL6, ACTA2, ACYP2, ADAM20, ADAM21, ADAM23, ADAMTS1, ADAMTS2, ADAMTS6, ADAT2, ADCY10, ADPRM, AGL, AGO4,
AHCYL2, AHNAK, AJUBA, AK9, AKAP3, AKAP6, AKAP9, AKNAD1, ALDH2, ALPK1, ALPK3, AMN1, AMOTL2, ANKDD1B, ANKIB1, ANKLE1, ANKRD24, ANKRD61, ANKZF1, ANXA4, ANXA8, ANXA8L1, AP1G2, APBA1, APOL1,
APOL2, ARHGAP12, ARHGAP29, ARHGAP30, ARHGAP6, ARMC2, ARMCX3, ARMH1, ARRDC3, ARSG, ART5, ASCC3, ATF7IP2, ATG10, ATG14, ATG16L1, ATG2B, ATG4A, ATL3, ATOSA, ATP10D, ATP11A, ATP6V0A4, ATP8B2, ATXN1,
AVPR1A, B3GNT2, B3GNT7, BACH2, BAMBI, BAZ2B, BBC3, BBS1, BBS2, BBS9, BCAS3, BCL2, BCO2, BEND7, BMF, BMP5, BNIP2, BOLA1, BORCS8-MEF2B, BPNT2, BRD10, BRI3BP, BTBD8, BTBD9, C1D,
C1GALT1C1, C1S, C2CD2, C5, CAB39L, CACNB4, CALCOCO1, CALD1, CAMSAP2, CARF, CATSPER2, CATSPERG, CBY1, CC2D2A, CCDC126, CCDC13, CCDC146, CCDC17, CCDC171, CCDC180, CCDC184, CCDC191, CCDC30, CCDC40, CCDC62,
CCDC92, CCDC93, CCDC9B, CCNG2, CCPG1, CD59, CD8A, CD99L2, CDC42EP2, CDCP2, CDH1, CDH3, CDK19, CDKL5, CDKN1A, CDON, CDS1, CDYL, CELF6, CFAP251, CFAP43, CFAP61, CFAP70, CFLAR, CGREF1,
CHCHD6, CHD3, CHD6, CHMP1B, CHMP3, CHMP4B, CHMP4BP1, CHRM2, CILP, CITED2, CLCC1, CLCN1, CLDN4, CLEC18A, CLEC18B, CLEC18C, CLHC1, CLIP1, CLN8, CLOCK, CLSTN3, CMBL, CMTR2, CMYA5, CNDP1,
CNNM2, CNPY4, CNTN5, CNTNAP5, COL3A1, COL6A3, COL6A5, COL6A6, COLQ, COPZ2, COQ10B, COQ8A, COX20, CPE, CPEB1, CPEB3, CPNE9, CPPED1, CPS1, CRCP, CREB5, CREBRF, CRIPT, CROT, CRY1,
CSNK1G1, CSRNP3, CTAGE1, CTAGE15, CTAGE4, CTAGE6, CTAGE8, CTAGE9, CTSL, CTSV, CUX2, CX3CR1, CXCR4, CYP2U1, DAAM1, DAB1, DAZAP2, DCAF4, DCAF4L1, DCAF4L2, DCAF8, DCAKD, DCUN1D3, DDX4, DENND4A,
DFFA, DGAT2, DGLUCY, DHH, DICER1, DIPK1A, DIS3L2, DLGAP2, DLX2, DMGDH, DNAAF11, DNAH1, DNAH10, DNAH5, DNAH6, DNAI4, DNAJB9, DNAJC28, DNAL1, DNASE1, DOC2A, DOCK4, DOK2, DPP3, DQX1,
DRAM1, DRC11L, DRC9, DSE, DUSP10, DUSP3, DUSP4, DUSP8, EDA2R, EFHB, EFHC1, EFR3A, EGF, EGFL8, EGFR, EGR3, EHD3, ELF1, ELK3, EMILIN2, EN1, EPCAM, EPHA2, EPHB4, ERAP1,
ERC2, ERCC5, ERMAP, ETS2, EXD2, EXOC4, EXOC6B, EYA4, EZH1, F2R, F8, FAAH, FAM117B, FAM13C, FAM151B, FAM161B, FAM170A, FAM184B, FAM227A, FAM228A, FAM3C, FANK1, FAS, FAT4, FAXDC2,
FBXL2, FBXL20, FBXO25, FBXO32, FBXO36, FBXO9, FBXW10, FBXW10B, FCGBP, FERMT2, FHAD1, FHIP2A, FHIT, FIG4, FITM1, FMN1, FN1, FNDC3A, FNDC3B, FNDC7, FOCAD, FOSL1, FOSL2, FOXC1, FOXO3,
FRAS1, FRAT1, FRAT2, FRMD5, FRMPD2, FRMPD2B, FYCO1, FZD4, GABPB2, GAD1, GADD45A, GALK2, GALNT3, GALNT6, GAN, GARIN1A, GBE1, GFI1, GFY, GINM1, GNA14, GNG7, GNMT, GNPDA1, GOLGB1,
GOLIM4, GOLM1, GP6, GPAM, GPATCH1, GPBP1L1, GPC3, GPHN, GPM6A, GRIP2, GSG1L, GSK3B, GSTO2, GTF2IRD2, GTF2IRD2B, GUCA1B, H6PD, HACL1, HBP1, HDAC8, HEATR5B, HECW1, HERC3, HERC4, HES7,
HHAT, HIPK3, HIVEP2, HLF, HMBOX1, HMGN5, HOXC6, HSBP1L1, HSD17B1, HSD17B4, HSD17B6, HSF5, ID2, ID3, ID4, IER5L, IFT38, IFT54, IFT74, IGF2R, IGFBP3, IGSF9B, IKZF5, IMMP2L, IMPG2,
ING4, INPP5D, IP6K2, IQCN, IRAK2, IRF2, IRGQ, ISCU, ISG20, ISLR2, ITFG1, ITGA2, ITGA6, ITGAV, ITGB5, ITGB8, ITM2B, ITSN2, JADE2, JADE3, JAK1, JMJD1C, JMJD6, KANK3, KBTBD7,
KBTBD8, KCNJ14, KCNMA1, KCTD12, KCTD14, KCTD16, KCTD7, KDM3A, KDM4C, KDM5B, KDM6B, KIF26B, KIF3A, KIFAP3, KLC4, KLF3, KLF9, KLHDC1, KLHL24, KLHL3, KLHL32, KLKB1, KLRG1, KRCC1, L3HYPDH,
L3MBTL1, LAMC1, LAPTM4A, LATS2, LBH, LENG8, LEPR, LEPROT, LHPP, LIF, LIMA1, LIPA, LMBR1L, LMLN, LMNA, LMO4, LPCAT2, LPP, LPXN, LRGUK, LRP1B, LRP2BP, LRRC37A, LRRC37A2, LRRC37A3,
LRRC37B, LRRC56, LRRC74B, LRRD1, LRRIQ1, LRRIQ3, LRRN4, LRTM3, LSM14B, LSMEM1, LTC4S, LUM, LYST, MACROD2, MAFB, MAFF, MAN1A2, MAN2B2, MANBA, MAOA, MAP3K1, MAP3K20, MAP4K5, MAP9, MAPK10,
MAPK15, MAPK8, MAPKBP1, MARK1, MBD5, MBLAC2, MBNL2, MCF2, MCPH1, MDM2, MDM4, MED23, MED31, MEF2B, MEIS3, MEIS3P1, MEIS3P2, MEST, METAP1D, METTL8, METTL9, MFGE8, MFSD11, MFSD6, MGAT4A,
MGST3, MIA2, MID1, MIGA1, MINAR1, MINDY1, MINK1, MKRN1, MKRN4P, MLH3, MLLT6, MMP19, MMP2, MMP21, MMP24, MOAP1, MOB3C, MOBP, MOCS2, MOK, MORN4, MR1, MROH7, MRPS33, MST1,
MST1L, MST1R, MTURN, MUC19, MXD1, MXI1, MYCN, MYLK2, MYO18B, MYOM1, MZF1, N4BP2L1, NADSYN1, NAIP, NBDY, NCAM2, NCOA2, NCOA3, NDEL1, NEB, NECTIN4, NEDD4L, NEDD9, NEGR1, NEK10,
NFAT5, NFIX, NHSL2, NIBAN3, NIPAL1, NIPAL3, NIPSNAP3A, NIPSNAP3B, NIT2, NMNAT1, NMNAT2, NOA1, NOG, NOL4, NOL4L, NOPCHAP1, NOS1AP, NOXRED1, NPC1L1, NPL, NPR3, NR4A2, NR4A3, NSA2, NTN5,
NTPCR, NUDT3, NUDT9, OCM, OCM2, OLFM3, OR11L1, OR13C9, OR14A16, OR14L1, OSBPL10, OSBPL1A, OSER1, OSGEP, OTUD4, OTUD6B, OVGP1, P3H2, P4HTM, PACC1, PACRGL, PAFAH2, PALMD, PAN3, PAPPA,
PARD6B, PARM1, PARP4, PARVB, PBXIP1, PCDH11X, PCDH11Y, PCDH7, PCDHB11, PCDHB12, PCDHB13, PCDHB8, PCMTD1, PCNX2, PDCD4, PDE10A, PDK1, PDSS2, PDZK1, PDZK1P1, PDZRN3, PEDS1, PEDS1-UBE2V1, PFKFB2, PHLDA3,
PIK3CA, PIK3IP1, PIWIL2, PLA2G12A, PLA2G4C, PLAC8L1, PLCD4, PLEKHB1, PLEKHB2, PLEKHG1, PLEKHM3, PLK2, PLPP5, PLPPR1, PNLDC1, PNPLA7, PNPO, PNRC1, POLR3E, PPARA, PPFIBP1, PPIL6, PPM1D, PPP1R12B, PPP1R15A,
PPP1R21, PPP2R2B, PPP3CC, PRDM2, PREPL, PRKAA1, PRKAG2, PRKG1, PRKN, PRKX, PRKY, PRMT2, PRRX1, PSD2, PSPN, PTCHD4, PTGDR2, PTK2B, PXDN, PYROXD2, QRICH2, QRSL1, QSOX1, RAB11FIP2, RAB22A,
RAB3C, RAB40A, RAB40AL, RAB40B, RABGEF1, RAD50, RAI2, RALYL, RAP2B, RASGRF2, RASGRP3, RASSF2, RBKS, RBM19, RBM3, RBM33, RBM44, RBM7, RBMS2, RC3H1, RECK, REEP5, RELN, REP15, RETREG3,
REV3L, REXO2, RFFL, RGS5, RHBDF1, RHBG, RHOBTB1, RIC1, RIGI, RIMBP2, RIN2, RIT1, RMDN2, RNF103-CHMP3, RNF170, RNPC3, RPS27L, RPS6KL1, RRAGC, RRM2B, RSPH1, RSRP1, RUFY1, RUFY2, RUNDC1,
S1PR2, SACK1A, SAMD12, SAMD5, SAMD9L, SAR1B, SARAF, SBF2, SCART1, SCN2A, SCN9A, SCRG1, SCRT1, SCRT2, SDCBP, SDCCAG8, SEC31B, SELENOF, SELENOT, SEMA3A, SEMA3D, SEMA3E, SEMA5A, SEMA6A, SENP8,
SERINC3, SERPINF2, SESN1, SETDB2, SGK2, SH3BP5, SHC3, SHROOM3, SLA2, SLC12A4, SLC15A2, SLC17A5, SLC17A8, SLC1A3, SLC20A2, SLC22A1, SLC25A26, SLC25A30, SLC25A42, SLC25A53, SLC29A3, SLC35A3, SLC37A3, SLC40A1, SLC43A2,
SLC44A5, SLC4A8, SLC67A2, SLC6A6, SLC7A9, SLC8A3, SLC9A9, SLCO5A1, SLITRK6, SMAD9, SMAP1, SMARCD3, SMIM14, SMIM17, SMPDL3A, SMYD4, SNAI2, SNX1, SNX16, SNX2, SNX24, SNX32, SOX30, SOX5, SP140,
SP140L, SP6, SPACA6, SPATA2, SPATA6L, SPINT2, SPOCK2, SPOPL, SPRY2, SPTBN1, SQOR, SRGAP3, SRPK2, ST3GAL1, ST3GAL3, ST8SIA4, STAC3, STC2, STEAP3, STK38, STKLD1, STMN4, STMND1, STOX2, STRC,
STRCP1, STX12, STX17, STX6, STXBP4, SUMF1, SVEP1, SWT1, SYCP2L, SYNJ1, SYNRG, SYT11, SYTL2, SYTL3, TANK, TAS2R3, TBC1D15, TBC1D32, TBC1D9, TBCEL, TBPL2, TBX19, TBX2, TBX20, TBX3,
TCEANC2, TCP11L2, TCTN1, TECPR2, TEKT3, TESK2, TET2, TEX9, TGIF1, THNSL1, TINCR, TLR6, TMED6, TMEM108, TMEM151B, TMEM176B, TMEM192, TMEM232, TMEM267, TMEM67, TMEM80, TMEM86A, TMEM91, TMF1, TMOD1,
TNFRSF10A, TNFRSF10B, TNFRSF10C, TNFRSF10D, TNN, TP53INP1, TPST1, TPST2, TRAPPC6A, TRIM44, TRIM50, TRIM66, TRIM68, TRUB2, TSGA10, TSHZ2, TSPAN10, TSPAN11, TSPYL2, TTBK1, TTC13, TTC14, TTC38, TTC9, TTLL9,
TULP4, TWF1, TXK, UBA7, UBAP1L, UBE2H, UBXN2A, UCP3, UHMK1, ULK4, UNC5C, UPF3A, USP4, USP40, USP50, UST, VAMP8, VHL, VIP, VIPAS39, VIPR2, VMA12, VPS39, VPS41, VSIG10,
VWA8, WDFY2, WDR17, WDR59, XKR9, YPEL2, YPEL5, ZBBX, ZBTB34, ZBTB38, ZC2HC1A, ZC3H12D, ZC4H2, ZCCHC7, ZDHHC23, ZER1, ZFP2, ZFP3, ZFP62, ZFP90, ZFYVE27, ZKSCAN1, ZKSCAN5, ZMAT1, ZMAT3,
ZNF124, ZNF136, ZNF202, ZNF235, ZNF25, ZNF251, ZNF3, ZNF383, ZNF394, ZNF397, ZNF449, ZNF516, ZNF605, ZNF670, ZNF688, ZNF750, ZNF76, ZNF791, ZNF839, ZNF846, ZRANB3, ZSCAN20, ZSCAN30
